Organism: Homo sapiens
Source: miEAA, GO Annotations indirect mature

microRNAs (724):
hsa-miR-8485, hsa-miR-21-5p, hsa-miR-6766-5p, hsa-miR-4733-5p, hsa-miR-10b-5p, hsa-miR-301a-5p, hsa-miR-377-3p, hsa-miR-632, hsa-miR-4438, hsa-miR-1249-5p, hsa-miR-3074-3p, hsa-miR-7106-5p, hsa-miR-139-5p, hsa-miR-3120-3p, hsa-miR-4640-5p, hsa-miR-3117-5p, hsa-miR-4525, hsa-miR-3145-3p, hsa-miR-6875-3p, hsa-miR-6871-5p, hsa-miR-6780a-5p, hsa-miR-125b-5p, hsa-miR-4772-5p, hsa-miR-744-3p, hsa-miR-548m,
hsa-miR-8082, hsa-miR-7154-3p, hsa-miR-548ac, hsa-miR-130a-5p, hsa-miR-5699-3p, hsa-miR-1226-3p, hsa-miR-4701-5p, hsa-miR-1301-5p, hsa-miR-6743-5p, hsa-miR-345-3p, hsa-miR-450b-5p, hsa-miR-30a-5p, hsa-miR-6751-3p, hsa-miR-6860, hsa-miR-3912-5p, hsa-miR-4698, hsa-miR-3180, hsa-miR-330-3p, hsa-miR-23a-3p, hsa-miR-587, hsa-miR-296-3p, hsa-miR-4728-5p, hsa-miR-6877-3p, hsa-miR-26a-2-3p, hsa-miR-4644,
hsa-miR-3652, hsa-miR-1227-3p, hsa-miR-429, hsa-miR-192-3p, hsa-miR-6796-5p, hsa-miR-106b-5p, hsa-miR-380-5p, hsa-miR-3175, hsa-miR-524-5p, hsa-miR-5187-5p, hsa-miR-6826-5p, hsa-miR-520h, hsa-miR-5787, hsa-miR-5681a, hsa-miR-7150, hsa-miR-216a-5p, hsa-miR-500a-3p, hsa-miR-3689a-3p, hsa-miR-616-5p, hsa-miR-103a-3p, hsa-miR-4735-3p, hsa-miR-3662, hsa-miR-27a-3p, hsa-miR-2110, hsa-miR-889-5p,
hsa-miR-4530, hsa-miR-4716-3p, hsa-miR-4804-5p, hsa-miR-1275, hsa-miR-6512-3p, hsa-miR-766-3p, hsa-miR-6780b-3p, hsa-miR-646, hsa-miR-7161-5p, hsa-miR-5093, hsa-miR-100-5p, hsa-let-7a-3p, hsa-miR-486-3p, hsa-miR-4288, hsa-miR-199a-5p, hsa-miR-200a-5p, hsa-miR-651-5p, hsa-miR-1343-5p, hsa-miR-149-3p, hsa-miR-34c-3p, hsa-miR-6854-5p, hsa-miR-4522, hsa-miR-518c-3p, hsa-miR-548ag, hsa-miR-520g-3p,
hsa-miR-133a-3p, hsa-miR-1252-3p, hsa-miR-6805-3p, hsa-miR-4421, hsa-miR-141-5p, hsa-miR-3674, hsa-miR-6502-5p, hsa-miR-124-3p, hsa-let-7e-5p, hsa-miR-5586-3p, hsa-miR-625-5p, hsa-miR-4646-5p, hsa-miR-302d-5p, hsa-miR-185-5p, hsa-miR-3529-3p, hsa-miR-1912-3p, hsa-miR-548s, hsa-miR-17-5p, hsa-miR-5000-3p, hsa-miR-184, hsa-miR-214-3p, hsa-miR-3184-5p, hsa-miR-6881-3p, hsa-miR-3180-3p, hsa-miR-3646,
hsa-miR-4745-5p, hsa-miR-5681b, hsa-miR-4665-5p, hsa-miR-6799-5p, hsa-miR-2114-3p, hsa-miR-3135b, hsa-miR-5698, hsa-miR-371b-5p, hsa-miR-130b-5p, hsa-miR-4524a-3p, hsa-miR-6738-5p, hsa-miR-378a-5p, hsa-miR-1231, hsa-miR-4272, hsa-miR-3187-3p, hsa-miR-186-3p, hsa-miR-6859-5p, hsa-miR-548z, hsa-miR-19b-3p, hsa-miR-6740-3p, hsa-miR-99a-3p, hsa-miR-588, hsa-miR-181c-5p, hsa-miR-6891-5p, hsa-miR-6873-5p,
hsa-miR-4769-3p, hsa-miR-6757-5p, hsa-miR-202-5p, hsa-miR-3944-5p, hsa-miR-552-3p, hsa-miR-133b, hsa-miR-106a-3p, hsa-miR-5691, hsa-miR-29a-3p, hsa-miR-562, hsa-miR-208a-5p, hsa-miR-155-3p, hsa-miR-4789-5p, hsa-miR-652-5p, hsa-miR-5589-3p, hsa-miR-29c-3p, hsa-miR-4472, hsa-miR-760, hsa-miR-3200-5p, hsa-miR-297, hsa-miR-5585-3p, hsa-miR-6732-3p, hsa-miR-93-5p, hsa-miR-4322, hsa-miR-93-3p,
hsa-miR-612, hsa-miR-1185-2-3p, hsa-miR-5692c, hsa-miR-6769a-3p, hsa-miR-6763-5p, hsa-miR-4488, hsa-miR-7849-3p, hsa-miR-548ah-5p, hsa-miR-574-3p, hsa-miR-6819-3p, hsa-miR-181a-5p, hsa-miR-1185-1-3p, hsa-miR-335-5p, hsa-miR-6825-5p, hsa-miR-25-3p, hsa-miR-374c-5p, hsa-miR-4653-3p, hsa-miR-1207-5p, hsa-miR-6782-5p, hsa-miR-142-5p, hsa-miR-6090, hsa-miR-4505, hsa-miR-124-5p, hsa-miR-549a-3p, hsa-miR-221-3p,
hsa-miR-34a-3p, hsa-miR-3664-5p, hsa-miR-548c-3p, hsa-miR-1233-5p, hsa-miR-651-3p, hsa-miR-4539, hsa-miR-767-5p, hsa-miR-491-5p, hsa-miR-193a-3p, hsa-miR-4510, hsa-miR-6827-5p, hsa-miR-4306, hsa-miR-26a-1-3p, hsa-miR-3617-3p, hsa-miR-1277-3p, hsa-miR-20b-5p, hsa-miR-3934-3p, hsa-miR-370-5p, hsa-miR-500b-3p, hsa-miR-30c-5p, hsa-miR-6516-3p, hsa-miR-5189-5p, hsa-miR-32-5p, hsa-miR-6797-3p, hsa-miR-3189-5p,
hsa-miR-4749-3p, hsa-miR-129-5p, hsa-miR-1295b-5p, hsa-miR-558, hsa-miR-3613-5p, hsa-miR-4478, hsa-miR-3147, hsa-miR-6739-5p, hsa-miR-1303, hsa-miR-17-3p, hsa-miR-208b-5p, hsa-miR-24-3p, hsa-miR-4797-5p, hsa-miR-4282, hsa-miR-6733-5p, hsa-miR-4744, hsa-miR-196a-5p, hsa-miR-8085, hsa-miR-450a-2-3p, hsa-miR-548b-3p, hsa-miR-6816-5p, hsa-miR-708-3p, hsa-miR-8076, hsa-miR-548g-3p, hsa-miR-4423-3p,
hsa-miR-548u, hsa-miR-193b-5p, hsa-miR-367-3p, hsa-miR-655-3p, hsa-miR-23b-3p, hsa-miR-6756-3p, hsa-miR-4436b-5p, hsa-miR-1197, hsa-miR-6795-5p, hsa-miR-1321, hsa-miR-4766-3p, hsa-miR-6129, hsa-miR-92a-3p, hsa-miR-3153, hsa-miR-27b-3p, hsa-miR-4725-3p, hsa-miR-615-3p, hsa-miR-7703, hsa-miR-4476, hsa-miR-335-3p, hsa-miR-122-5p, hsa-miR-6133, hsa-miR-4736, hsa-miR-1-3p, hsa-miR-519a-3p,
hsa-miR-302a-3p, hsa-miR-1292-5p, hsa-miR-15b-5p, hsa-miR-3692-5p, hsa-miR-197-3p, hsa-miR-6781-3p, hsa-miR-107, hsa-miR-1236-3p, hsa-miR-6510-3p, hsa-miR-6876-5p, hsa-let-7c-5p, hsa-miR-6857-5p, hsa-miR-5700, hsa-miR-21-3p, hsa-miR-6878-5p, hsa-miR-1233-3p, hsa-miR-450a-1-3p, hsa-miR-6887-5p, hsa-miR-105-5p, hsa-miR-3934-5p, hsa-miR-935, hsa-miR-581, hsa-miR-759, hsa-miR-888-5p, hsa-miR-6788-5p,
hsa-miR-3121-3p, hsa-miR-6780a-3p, hsa-let-7f-2-3p, hsa-miR-16-5p, hsa-miR-1273h-5p, hsa-miR-1287-5p, hsa-miR-629-3p, hsa-miR-23b-5p, hsa-miR-4677-3p, hsa-miR-619-3p, hsa-miR-548as-3p, hsa-miR-887-3p, hsa-miR-4418, hsa-miR-920, hsa-miR-1255a, hsa-miR-6077, hsa-miR-4713-3p, hsa-miR-3973, hsa-miR-30e-3p, hsa-miR-574-5p, hsa-miR-503-5p, hsa-miR-153-3p, hsa-miR-548p, hsa-miR-5585-5p, hsa-miR-5002-5p,
hsa-miR-6072, hsa-miR-4430, hsa-miR-4793-3p, hsa-miR-3671, hsa-miR-4780, hsa-miR-23a-5p, hsa-miR-5011-5p, hsa-miR-128-3p, hsa-miR-338-3p, hsa-miR-6512-5p, hsa-miR-4648, hsa-miR-10a-5p, hsa-miR-4276, hsa-miR-6758-3p, hsa-miR-8065, hsa-miR-8068, hsa-let-7d-5p, hsa-miR-6823-3p, hsa-miR-6780b-5p, hsa-let-7g-5p, hsa-miR-1301-3p, hsa-miR-4778-3p, hsa-miR-3196, hsa-miR-4458, hsa-miR-509-5p,
hsa-miR-376a-5p, hsa-miR-6842-3p, hsa-miR-6727-3p, hsa-miR-9-5p, hsa-miR-6883-5p, hsa-miR-2682-3p, hsa-miR-5587-5p, hsa-miR-324-3p, hsa-miR-1468-3p, hsa-miR-200c-3p, hsa-miR-373-5p, hsa-miR-5582-5p, hsa-miR-29b-3p, hsa-miR-190b-5p, hsa-miR-7844-5p, hsa-miR-4688, hsa-miR-4724-5p, hsa-miR-135b-3p, hsa-miR-4323, hsa-miR-5693, hsa-miR-361-5p, hsa-miR-7705, hsa-miR-887-5p, hsa-miR-4481, hsa-miR-7850-5p,
hsa-miR-28-3p, hsa-miR-8059, hsa-miR-4287, hsa-miR-216b-3p, hsa-miR-4271, hsa-miR-6720-5p, hsa-miR-3120-5p, hsa-miR-4755-3p, hsa-miR-513a-3p, hsa-miR-1827, hsa-miR-543, hsa-miR-4270, hsa-miR-3187-5p, hsa-miR-548ao-5p, hsa-miR-519d-3p, hsa-miR-7845-5p, hsa-miR-499a-5p, hsa-miR-4432, hsa-miR-548av-3p, hsa-miR-142-3p, hsa-miR-485-3p, hsa-miR-4739, hsa-miR-3664-3p, hsa-miR-3692-3p, hsa-miR-548h-3p,
hsa-miR-1468-5p, hsa-miR-455-3p, hsa-miR-130b-3p, hsa-miR-5010-5p, hsa-miR-484, hsa-miR-6852-3p, hsa-miR-152-3p, hsa-miR-1296-3p, hsa-miR-4434, hsa-miR-6514-5p, hsa-miR-504-3p, hsa-miR-187-5p, hsa-miR-488-5p, hsa-miR-30d-5p, hsa-miR-7-1-3p, hsa-miR-487a-3p, hsa-miR-155-5p, hsa-miR-6765-3p, hsa-miR-4697-5p, hsa-miR-1324, hsa-miR-432-5p, hsa-miR-661, hsa-miR-6755-3p, hsa-miR-548t-5p, hsa-miR-509-3-5p,
hsa-miR-548d-3p, hsa-miR-638, hsa-miR-383-5p, hsa-miR-1296-5p, hsa-miR-30a-3p, hsa-miR-494-5p, hsa-miR-431-3p, hsa-miR-6856-3p, hsa-miR-877-3p, hsa-miR-3127-3p, hsa-miR-6806-5p, hsa-miR-30b-5p, hsa-miR-3609, hsa-miR-6076, hsa-miR-3144-3p, hsa-miR-424-3p, hsa-miR-3909, hsa-miR-130a-3p, hsa-miR-4310, hsa-miR-6515-5p, hsa-miR-939-5p, hsa-miR-7152-5p, hsa-miR-383-3p, hsa-miR-6804-5p, hsa-miR-1199-5p,
hsa-miR-6862-5p, hsa-miR-603, hsa-miR-6130, hsa-miR-624-5p, hsa-miR-675-3p, hsa-miR-3194-3p, hsa-miR-4768-3p, hsa-miR-200a-3p, hsa-miR-6754-5p, hsa-miR-5194, hsa-miR-4253, hsa-miR-3916, hsa-miR-3201, hsa-miR-196b-5p, hsa-miR-4715-3p, hsa-miR-5703, hsa-miR-7856-5p, hsa-miR-4802-5p, hsa-miR-4509, hsa-miR-3929, hsa-miR-6071, hsa-miR-22-3p, hsa-miR-3125, hsa-miR-570-5p, hsa-miR-3124-3p,
hsa-miR-106a-5p, hsa-miR-519c-3p, hsa-miR-4666a-3p, hsa-miR-20a-3p, hsa-miR-195-3p, hsa-miR-3689c, hsa-miR-4659b-3p, hsa-miR-4791, hsa-miR-526b-3p, hsa-miR-101-5p, hsa-miR-423-5p, hsa-miR-218-5p, hsa-miR-140-3p, hsa-miR-4303, hsa-miR-4793-5p, hsa-miR-4300, hsa-miR-4433a-3p, hsa-miR-26b-5p, hsa-miR-4265, hsa-miR-548az-5p, hsa-miR-4436a, hsa-miR-548bb-3p, hsa-miR-4474-5p, hsa-miR-494-3p, hsa-miR-362-5p,
hsa-miR-1237-5p, hsa-miR-302b-5p, hsa-let-7a-5p, hsa-miR-3714, hsa-miR-30e-5p, hsa-miR-144-3p, hsa-miR-211-3p, hsa-miR-19a-3p, hsa-miR-492, hsa-miR-4471, hsa-miR-6124, hsa-miR-6127, hsa-miR-513b-3p, hsa-miR-5196-3p, hsa-miR-92a-1-5p, hsa-miR-125a-3p, hsa-miR-6870-5p, hsa-miR-6778-5p, hsa-miR-6888-3p, hsa-miR-4296, hsa-miR-563, hsa-miR-196a-3p, hsa-miR-6779-5p, hsa-miR-4252, hsa-miR-3065-5p,
hsa-miR-548v, hsa-let-7f-5p, hsa-miR-539-3p, hsa-miR-4435, hsa-miR-3152-5p, hsa-miR-6756-5p, hsa-miR-1225-3p, hsa-miR-138-2-3p, hsa-miR-4425, hsa-miR-6732-5p, hsa-miR-4685-3p, hsa-miR-425-5p, hsa-miR-6849-3p, hsa-miR-6810-5p, hsa-miR-4722-3p, hsa-miR-6509-3p, hsa-miR-3185, hsa-miR-1285-3p, hsa-miR-7-2-3p, hsa-miR-623, hsa-miR-4769-5p, hsa-miR-548ax, hsa-miR-4516, hsa-miR-4645-3p, hsa-miR-30b-3p,
hsa-miR-7157-5p, hsa-miR-4785, hsa-miR-3122, hsa-miR-4756-5p, hsa-miR-551a, hsa-miR-4311, hsa-miR-6805-5p, hsa-let-7b-5p, hsa-miR-3689b-3p, hsa-miR-4789-3p, hsa-miR-30c-1-3p, hsa-miR-4500, hsa-miR-7-5p, hsa-miR-3163, hsa-miR-8087, hsa-miR-607, hsa-miR-181b-5p, hsa-miR-30c-2-3p, hsa-miR-4679, hsa-miR-6747-3p, hsa-miR-5192, hsa-miR-4424, hsa-miR-29a-5p, hsa-miR-217-5p, hsa-miR-6884-3p,
hsa-let-7b-3p, hsa-miR-302a-5p, hsa-miR-4654, hsa-miR-18a-5p, hsa-miR-301b-3p, hsa-miR-1250-3p, hsa-miR-483-5p, hsa-miR-889-3p, hsa-miR-92b-3p, hsa-miR-6516-5p, hsa-miR-34a-5p, hsa-miR-5187-3p, hsa-miR-1255b-5p, hsa-miR-3182, hsa-miR-6867-3p, hsa-miR-4447, hsa-miR-202-3p, hsa-miR-1470, hsa-miR-4667-3p, hsa-miR-4441, hsa-miR-5197-5p, hsa-miR-3148, hsa-miR-6728-3p, hsa-miR-939-3p, hsa-miR-1277-5p,
hsa-miR-5088-3p, hsa-miR-7111-3p, hsa-miR-506-3p, hsa-miR-3913-5p, hsa-miR-222-3p, hsa-miR-361-3p, hsa-miR-520f-5p, hsa-miR-4694-3p, hsa-miR-4774-3p, hsa-miR-4763-3p, hsa-miR-6726-5p, hsa-miR-190a-3p, hsa-miR-6770-5p, hsa-let-7i-5p, hsa-miR-363-3p, hsa-miR-4796-3p, hsa-miR-6744-5p, hsa-miR-551b-3p, hsa-miR-505-3p, hsa-miR-6731-5p, hsa-miR-4726-5p, hsa-miR-7853-5p, hsa-miR-3173-3p, hsa-miR-92a-2-5p, hsa-miR-5572,
hsa-miR-320a-3p, hsa-miR-205-3p, hsa-miR-4723-5p, hsa-miR-195-5p, hsa-miR-7977, hsa-miR-6749-3p, hsa-miR-3613-3p, hsa-miR-8064, hsa-miR-4682, hsa-miR-764, hsa-miR-4326, hsa-miR-5591-5p, hsa-miR-3202, hsa-miR-6757-3p, hsa-miR-539-5p, hsa-miR-205-5p, hsa-miR-4668-5p, hsa-miR-203a-3p, hsa-miR-508-5p, hsa-miR-4534, hsa-miR-6868-5p, hsa-miR-20a-5p, hsa-miR-4694-5p, hsa-miR-331-3p, hsa-miR-3179,
hsa-miR-6800-3p, hsa-miR-6755-5p, hsa-miR-1914-3p, hsa-miR-544a, hsa-miR-7113-3p, hsa-miR-98-3p, hsa-miR-4450, hsa-miR-6513-5p, hsa-miR-6759-5p, hsa-miR-620, hsa-miR-5692b, hsa-miR-26a-5p, hsa-miR-520d-5p, hsa-miR-3154, hsa-miR-3622a-5p, hsa-miR-6074, hsa-miR-1251-3p, hsa-miR-101-3p, hsa-miR-3135a, hsa-miR-6785-5p, hsa-miR-106b-3p, hsa-miR-3065-3p, hsa-miR-744-5p, hsa-miR-4469, hsa-miR-548ai,
hsa-miR-654-3p, hsa-miR-4284, hsa-miR-4713-5p, hsa-miR-6814-5p, hsa-let-7f-1-3p, hsa-miR-193b-3p, hsa-miR-182-5p, hsa-miR-141-3p, hsa-miR-3149, hsa-miR-4328, hsa-miR-194-3p, hsa-miR-200c-5p, hsa-miR-6794-5p, hsa-miR-4255, hsa-miR-382-5p, hsa-miR-30d-3p, hsa-miR-4759, hsa-miR-7111-5p, hsa-miR-98-5p, hsa-miR-656-3p, hsa-miR-3658, hsa-miR-1266-3p, hsa-miR-6891-3p, hsa-miR-5680, hsa-miR-4260,
hsa-miR-3910, hsa-miR-513c-3p, hsa-miR-718, hsa-miR-6760-3p, hsa-miR-301a-3p, hsa-miR-204-3p, hsa-miR-500b-5p, hsa-miR-3923, hsa-miR-191-5p, hsa-miR-381-3p, hsa-miR-3150a-3p, hsa-miR-4659a-3p, hsa-miR-3688-3p, hsa-miR-3606-3p, hsa-miR-15a-5p, hsa-miR-486-5p, hsa-miR-6797-5p, hsa-miR-4781-3p, hsa-miR-300, hsa-miR-6748-3p, hsa-miR-548ba, hsa-miR-448, hsa-miR-18b-5p, hsa-miR-6771-3p

microRNA set: ubiquitin-specific protease binding (GO:1990381)
